# positive regulation of hypersensitivity

Organism: Mus musculus
Source: miEAA, miRPathDB GO Biological process mature

microRNAs (6):
- mmu-miR-148a-3p
- mmu-miR-148b-3p
- mmu-miR-152-3p
- mmu-miR-1960
- mmu-miR-378a-3p
- mmu-miR-509-5p
